Organism: Mus musculus
Source: Mouse Genome Informatics, Mammalian Phenotype annotations of single-gene genotypes

Genes whose perturbation gives this phenotype (5):
- Hsd17b1 (hydroxysteroid (17-beta) dehydrogenase 1): Hsd17b1<tm1(KOMP)Vlcg>/Hsd17b1<tm1(KOMP)Vlcg> PMID:26018678
- Inha (inhibin alpha): Inha<tm1Bay>/Inha<tm1Bay> PMID:17652186; Inha<em1Crah>/Inha<em1Crah> PMID:35255139; Inha<em1Crah>/Inha<+> PMID:35255139
- Mir505 (microRNA 505): Mir505<em1Xhj>/Mir505<em1Xhj> PMID:30557853
- Ddx20 (DEAD box helicase 20): Ddx20<tm1Yosa>/Ddx20<+> PMID:18258677
- Amh (anti-Mullerian hormone): Amh<tm1Bhr>/Amh<+> PMID:10579345; Amh<tm1Bhr>/Amh<tm1Bhr> PMID:10579345

Phenotype: increased ovary weight
greater average weight of the female reproductive gland containing the germ cells
Identifier: MP:0004855
Parent terms: is a enlarged ovary; is a abnormal ovary weight
